GO term: peptidyl-L-cysteine S-palmitoylation
Species: Rattus norvegicus
Database: Gene Ontology annotations
Description: The covalent attachment of a palmitoyl group to a sulfur (S) atom within a cysteine residue to form peptidyl-S-palmitoyl-L-cysteine.
Identifier: GO:0018230
Synonyms: peptidyl-cysteine S-palmitoylation; peptidyl-S-palmitoyl-L-cysteine anabolism from peptidyl-cysteine; peptidyl-S-palmitoyl-L-cysteine biosynthetic process from peptidyl-cysteine; peptidyl-S-palmitoyl-L-cysteine formation from peptidyl-cysteine; peptidyl-S-palmitoyl-L-cysteine synthesis from peptidyl-cysteine
Parent terms: is a protein palmitoylation
Aspect: biological process
Evidence codes: IMP mutant phenotype; ISS sequence or structural similarity

Genes annotated directly (1):
- Zdhhc2 (zDHHC palmitoyltransferase 2): involved in, IMP PMID:19596852

Genes annotated directly: involved in, ISS (4):
Zdhhc12 Zdhhc15 Zdhhc18 Zdhhc7
